rno-miR-369-5p
Rattus norvegicus, miRDB v6.0

Method: targets predicted by MirTarget, scored from 50 to 100; a score above 80 is most likely real

Predicted targets, score 80 to 90 (2):
Gli2, Enpp6
